delayed onset of protein import into nucleus
Schizosaccharomyces pombe, PomBase single-locus phenotype annotations

A transport phenotype observed in the vegetative growth phase of the life cycle in which the import of protein into the nucleus begins later than normal. Import of all proteins or a specific protein may be affected.

Identifier: FYPO:0007524
Synonyms: delayed onset of protein import into nucleus during vegetative growth; delayed protein import into nucleus
Parent terms: is a abnormal protein import into nucleus during vegetative growth

Genes whose perturbation gives this phenotype (1):
- cpc2 (40S ribosomal protein RACK1): cpc2delta (deletion, microscopy) PMID:19625445
